Organism: Homo sapiens
Source: Harmonizome dataset DisGeNET Gene-Disease Associations
Set type: disease
Association: gene-disease associations curated from genetic association studies
Measurement: genetic association by data aggregation from genome-wide association and other genetic association studies

Genes (27):
- AVP (arginine vasopressin)
- BTG3 (BTG anti-proliferation factor 3)
- CASP3 (caspase 3)
- CASP6 (caspase 6)
- CD38 (CD38 molecule)
- CHI3L1 (chitinase 3 like 1)
- COL4A1 (collagen type IV alpha 1 chain)
- CRYAB (crystallin alpha B)
- DES (desmin)
- GABPA (GA binding protein transcription factor subunit alpha)
- GFAP (glial fibrillary acidic protein)
- HSPB1 (heat shock protein family B (small) member 1)
- HSPB2 (heat shock protein family B (small) member 2)
- HSPB3 (heat shock protein family B (small) member 3)
- HSPB8 (heat shock protein family B (small) member 8)
- ITPR2 (inositol 1,4,5-trisphosphate receptor type 2)
- KRT8 (keratin 8)
- MAPK14 (mitogen-activated protein kinase 14)
- MTOR (mechanistic target of rapamycin kinase)
- NFE2L2 (NFE2 like bZIP transcription factor 2)
- PLEC (plectin)
- SLC1A2 (solute carrier family 1 member 2)
- SNCA (synuclein alpha)
- SYNM (synemin)
- TARDBP (TAR DNA binding protein)
- TRH (thyrotropin releasing hormone)
- WDHD1 (WD repeat and HMG-box DNA binding protein 1)

Gene set: Alexander Disease
A leukodystrophy that is characterized by the destruction of white matter and the formation of Rosenthal fibers consisting of abnormal clumps of protein that accumulate in astrocytes. (Human Disease Ontology, DOID_4252)
Link: https://www.disgenet.org/browser/0/1/0/C0270726
